ZTTK syndrome
Rattus norvegicus, Alliance of Genome Resources disease annotations

A syndrome characterized by delayed psychomotor development and intellectual disability that has material basis in heterozygous mutation in the SON gene on chromosome 21q22.

Identifier: DOID:0060953
Synonyms: SON-RELATED CONDITION; Zhu-Tokita-Takenouchi-Kim syndrome; ZTTK MULTIPLE CONGENITAL ANOMALIES-MENTAL RETARDATION SYNDROME; ZTTKS
Parent terms: is a autosomal dominant disease; is a intellectual disability; is a syndrome; is a Musculoskeletal Abnormalities; is a Multiple Abnormalities; is a Psychomotor Disorders
Evidence codes: IEA electronic annotation

Associated genes (1):
- Son (SON DNA and RNA binding protein): implicated via orthology, IEA based on SON (Hsa), Son (Mmu)
